mitochondrion organization (GO:0007005)
Drosophila melanogaster, FlyEnrichr library GO Biological Process 2018

Set type: genes annotated to a Gene Ontology biological process

Genes (105):
Adck1 Adck5 Afg3l2 bb8 bor Cdk4 Cep89 CG10340 CG11110 CG11498 CG11779 CG1724 CG31007 CG31008 CG31229 CG44194 CG5662 CG7387 CG7506 CG7772 CG8004 CG9240 CG9393 Chchd2 Chchd3
CIA30 CLS COX7A COX7AL COX7AL2 CycD Dhc64C dmGlut Drp1 Ets97D fh Fis1 fog fzo Gdap1 Gs1 heix Hsc70-5 Hsp60A Hsp60B Hsp60C Hsp60D HtrA2 Khc l(2)tid
Letm1 Lon Marf mask Miga milt Miro Mitofilin Mp Mpv17 mRpL12 mtDNA-helicase mtSSB Nna1 Opa1 P5CDh1 park Pink1 Pmi PolG2 porin prel ref(2)P rho-7 Rim2
Roe1 Slimp Spag1 Spg7 Sps1 sra Taz Tim13 Tim17a1 Tim17a2 Tim17b Tim17b1 Tim17b2 Tim8 Tim9a Tim9b Tom20 Tom40 Tom7 Tom70 tomboy20 tomboy40 Top3alpha trp Ttc1
ttm2 ttm3 ttm50 up YME1L
